Organism: Xenopus tropicalis
Source: Alliance of Genome Resources disease annotations
Evidence codes: IEA electronic annotation

Associated genes (9):
- mpo (myeloperoxidase): implicated via orthology, IEA based on MPO (Hsa)
- cat (catalase, gene 1): implicated via orthology, IEA based on CAT (Hsa)
- ctsb (cathepsin B): implicated via orthology, IEA based on CTSB (Hsa)
- smarcad1 (SNF2 related chromatin remodeling ATPase with DExD box 1): implicated via orthology, IEA based on SMARCAD1 (Hsa)
- cat.3 (catalase, gene 3): implicated via orthology, IEA based on CAT (Hsa)
- krt17 (keratin 17): marker via orthology, IEA based on Krt14 (Rno)
- epx (eosinophil peroxidase): implicated via orthology, IEA based on MPO (Hsa)
- gstm1 (glutathione S-transferase mu 1): implicated via orthology, IEA based on GSTM1 (Hsa)
- cat.2 (catalase, gene 2): implicated via orthology, IEA based on CAT (Hsa)

Further genes annotated to more specific terms (120):
foxp3, nsdhl, cyp4f2, krt9, aldh3b1, rdh7.2, ereg, LOC105946938, lbr, ltv1, kank2, anxa1.3, abca12, pnpla2, tuft1, acsl3, krt78, LOC100494903, krt57, cyp26a1, stat4, knstrn, LOC100498051, rdh16.2, tgm1,
krt78.2, mbtps2, vegfa, tgfb1, pnpla3, LOC100498221, pnpla1, LOC116408939, slc17a9, prss8, alox15b, jup, orai1, ap1s1, ercc2, perp, piga, LOC100494615, cyp4f22, tp53, LOC100485927, slc27a4, il1b, cast, LOC100485347,
dsg1, mvd, pigl, oca2, sult2a1, gjb2, LOC100494743, phgdh, abhd5, hif1a, tlr2, stim1, st14, mdm2, snap29, XB986081, hgf, elovl1, mmp9.2, LOC100494678, serpinb4, aqp5, cdkn1a, gjb3, alox12b,
LOC116407817, krt24, abhd4, gja1, mmp2, vegfb, LOC100485189, il1r1, il6, cers3, rdh16.3, gnpnat1, rdh7, aagab, rhbdf2, tnf, sts, pmvk, nipal4, ctsc, fgf2, aldh3b4, acsl4, trpm4, lrp1,
mmp1, krt61, trpv3, krt59, gjb4, krt78.4, anxa1, rela, krt78.9, LOC100498066, LOC100487533, fdps, kdsr, pik3ca, hsd17b6, wnt10a, atp2a2, aldh3a2, XB5850668, LOC116411725

Disease: keratosis
A skin disease characterized_by growth of keratin on the skin or mucous membranes.
Identifier: DOID:161
Synonyms: Keratoderma Blennorrhagicum; Keratoma; Keratomas; Keratoses; Keratosis Blennorrhagica
Parent terms: is a skin disease
Child terms with annotated genes: erythrokeratodermia variabilis (8); acrokeratosis verruciformis (1); PLACK syndrome (1); ichthyosis (61); keratosis follicularis (5); palmoplantar keratosis (25); porokeratosis (4); seborrheic keratosis (3); cholesteatoma (22); actinic keratosis (4)
